# normal macroautophagy during sulfur starvation

Organism: Schizosaccharomyces pombe
Source: PomBase single-locus phenotype annotations

A cellular process phenotype in which macroautophagy is normal (i.e. indistinguishable from wild type) when the cell is subject to sulfur starvation. Macroautophagy is the major pathway by which cells digest parts of their own cytoplasm.

Genes whose perturbation gives this phenotype (1):
- fal1 (ATP-dependent RNA helicase): fal1delta (deletion, microscopy) PMID:39105351

Identifier: FYPO:0008319
Parent terms: is a normal macroautophagy
